faim2
Homo sapiens, Harmonizome dataset GeneRIF Biological Term Annotations

Fas apoptotic inhibitory molecule 2.  (NCBI Entrez Gene Database, 23017)

Set type: biological term
Association: gene-biological term associations from literature-supported statements describing functions of genes
Measurement: association by literature curation

Genes (8):
- TMEM18 (transmembrane protein 18)
- SEC16B (SEC16 homolog B, endoplasmic reticulum export factor)
- FAIM2 (Fas apoptotic inhibitory molecule 2)
- GNPDA2 (glucosamine-6-phosphate deaminase 2)
- SH2B1 (SH2B adaptor protein 1)
- FTO (FTO alpha-ketoglutarate dependent dioxygenase)
- BDNF (brain derived neurotrophic factor)
- MC4R (melanocortin 4 receptor)
